# congenital hydrocephalus 2

Organism: Xenopus laevis
Source: Alliance of Genome Resources disease annotations
Evidence codes: IEA electronic annotation

A congenital hydrocephalus that has material basis in homozygous mutation in the MPDZ gene on chromosome 9p23.

Associated genes (1):
- mpdz.L (multiple PDZ domain protein L homeolog): implicated via orthology, IEA based on MPDZ (Hsa)

Identifier: DOID:0070683
Synonyms: Congenital Hydrocephalus 2, with or without Brain or Eye Anomalies; HYC2; HYDROCEPHALUS, CONGENITAL, 2, WITH OR WITHOUT BRAIN OR EYE ANOMALIES; MPDZ-RELATED CONDITION; Nonsyndromic Hydrocephalus, Autosomal Recessive 2
Parent terms: is a autosomal recessive disease; is a congenital hydrocephalus
